# neurodevelopmental disorder with speech delay and behavioral abnormalities

Organism: Caenorhabditis elegans
Source: Alliance of Genome Resources disease annotations
Evidence codes: IEA electronic annotation

An autosomal dominant intellectual developmental disorder characterized by delayed motor, speech, and/or cognitive development beginning in infancy or early childhood and behavioral abnormalities that has material basis in heterozygous mutation in the UBR5 gene on chromosome 8q22.

Associated genes (1):
- ubr-5 (E3 ubiquitin-protein ligase UBR5): implicated via orthology, IEA based on UBR5 (Hsa)

Identifier: DOID:0070710
Synonyms: NEDSBH
Parent terms: is a autosomal dominant intellectual developmental disorder
